# NTRK2 (neurotrophic receptor tyrosine kinase 2)

Organism: Homo sapiens
Source: KEA3, PhosphoSitePlus 2021 library
Content: substrates from PhosphoSitePlus

Substrates (3):
NTRK2, KCNA3, SHC3
